Transcription factor: Taf12 (TATA-box binding protein associated factor 12) (part 1 of 3)
Species: Mus musculus
Database: TFLink, small- and large-scale evidence

Targets (9965):
Cenpw, Pin1, Lrp6, Slc35e2, Zfp777, Tle3, Zfand6, Lig4, Ccdc91, Atp5mc3, Pde6b, Gtf2a2, Ogfod3, Acp1, Ptges, Tefm, Tmem79, Mfn1, Rasd1, Gm29394, Zfp808, Gadd45b, Gabpa, Nme2, Rbbp6,
Socs6, Dolpp1, Ik, Mia3, Zdhhc5, Taco1, Fgf9, Vav2, Slc36a1, Irf2bp1, Trim62, Mycn, Psmd11, Derpc, Dpp9, Swsap1, Hsd17b14, Sdf4, Tspoap1, Atp2a2, Nhp2, Cbr1, Kansl2, Flt3, Prune1,
Zfp449, Chn2, Eif4ebp2, Ctso, Nhsl2, H2-T24, Mrpl54, Ankrd9, Thap3, Rab23, Thbd, Camta2, Arl8a, Tmigd3, Lsm1, Cybc1, Raly, Prodh, Mmgt1, Dock8, Ubap2, Stambpl1, Siae, Ost4, Ubl4a,
Mbip, Zbtb6, Tnk2, Hmg20a, Cep19, Zfp688, Uhrf1, Slc29a1, Nol12, Rap1gap, Pex5, Bckdhb, Ergic3, Eif4g2, Nsmce2, Trav8d-2, Ccdc112, Hinfp, Akap7, Ipo9, Rin3, Golim4, Slc25a53, Mthfd2l, Hck,
Lnx2, Elf4, Bud13, Rpl21, Zfp507, Atad2, Tram2, Nup214, Cttnbp2nl, Adarb1, Slc7a5, Stom, Kbtbd2, Fmr1, Trim26, Pycr1, Zfat, Gtf2ird1, Camsap1, Gm16181, Nek9, Hsd17b7, Fzd8, Fam193b, Acad9,
Rps8, Smim19, Cyb5a, Ramacl, Ptrh1, Klf2, Trap1, Spag7, Mkrn1, Dio2, Gnb1, Mx2, Tomm40, Raph1, Tcta, Galnt4, Tzmp1, Eif1b, Anapc10, Coa3, R3hcc1, Atg13, Eif3g, Irak3, Pdia4,
Gyg1, Mims2, Armc9, Kdm8, Tyms, Ak2, Tent5d, Rasa1, Ldlr, Osbpl1a, Rbpjl, Zbtb38, Mlh3, Spmip7, Pla2g6, Tmem271rt, 9430069I07Rik, Odc1, F8a, Atp9b, Treml6, Myo1h, Atrx, Stard6, Sh2b2,
Tnfaip8, Nr4a1, Tent2, Pum1, Ticam2, Ngly1, Manba, Rassf7, Rps13, Sumo3, Cyp20a1, Cd244a, Atp6v1c1, Bzw1, Unc119b, Osgin1, Pomt1, Iqch, Stap1, Rras, Rnase6, Spn, Nptn, Plekha3, Casp8,
Dmpk, Ogfrl1, Snx1, Tk2, Strbp, Tubb6, Bod1, Bcdin3d, Stx7, Gm14410, Zfp64, Dhx33, Mrpl37, Dnajc7, Aff2, Ropn1l, Tstd3, Asb3, Pdxp, Pip4p1, Exosc3, Ccdc28b, Pcyox1l, Arap1, Nrxn1,
Ptcd3, Ap3b1, Zkscan17, Edem3, Braf, Itpr2, Chst11, Mtcl2, Rnasek, Mphosph10, Rhog, Afg1l, Iftap, Ctsl, U2af2, Swi5, Sec63, Ptma, Fbxo10, Zc3h18, Ifih1, Zfp518a, Acot2, H2ax, Dnah17,
Acad8, Crebrf, Nck2, Chpf, Helb, Atp6v1g2, Atxn7l1, Bcl10, Ptp4a3, Cda, Sugct, Ifitm2, Lyrm2, Bri3, Pip4k2c, Cdca5, Rpl30, Plin2, Snrpd2, Afmid, Melk, Ddx25, Nek1, E2f8, Mettl26,
Prickle4, Ppp1r14b, Gm14325, Ipo8, Tmem260, Commd9, Mrpl36, Ddx42, Set, Eif4enif1, Arrdc4, Ints1, Gm21981, Alms1, Grpel2, Prkab1, Dap3, Rab27a, Phrf1, Dstyk, Sdhd, Ccdc61, Ttyh3, Ppp6r3, Pecr,
Pals2, Ggct, Gba2, Tpmt, Ccdc18, Dnai7, Rbm47, Amotl2, Arfgef2, Nkd2, Lck, Septin11, R3hdm4, Nedd4, Commd10, Irgm1, Synpo, Fbxw17, Dnajc9, Zfp963, Pramel12, Eaf2, Tomm70a, Ifi30, Eef1e1,
Slc9a8, Hnrnpul2, Arfgap2, Cap1, Dut, S100a4, Rabl2, Homer1, Urb1, Nr0b2, Senp5, Naa60, Snx11, Sec11c, Ebag9, Tex261, Gpatch11, Aste1, Hdac4, Alkbh1, Snx33, 3300002I08Rik, Ipo7, Pcna, Mrps18b,
C1qtnf12, Heatr1, Coro2a, Atf1, Dpep2, Enpp4, Ppme1, Tiparp, Igsf9, Abcc5, Uchl5, Tmc6, Xpc, Taf4b, Tfrc, Cnih1, Zfp1008, Borcs6, A530064D06Rik, Mrps26, Ehmt2, Tmem86a, Prpf8, Cracr2b, Puf60,
Egr1, Itpkb, Trappc2, Fzd4, Sharpin, Gas2l3, BC029722, Dph3, Ypel3, Mapre1, Kpna4, Ywhab, Azin2, Patl1, Msh6, Rnf103, Ccng2, Fam110a, Cep41, Micos13, Catspere2, Pask, Slc25a5, Ccdc69, Dctn1,
Mcm10, Sirpd, Cd69, Bdp1, Wwox, Mars1, Polr3b, Eif2ak4, Rhof, Gars1, Timm17a, Psrc1, Atg4c, Rbm25, Gng12, Ppp1ca, Cisd1, Eefsec, Rfesd, Dsn1, Pofut1, Nudt21, Gtf3a, Tmem268, Eif4g1,
Chka, Rassf2, Rbm8a, Fam149b, G3bp1, Dmac2, Nt5dc3, Zfp518b, Rnf4, Nipa2, Pqbp1, Gk, Cand1, Taf10, Zfp280b, Emg1, Ift38, Magohb, Pagr1b, Dnaja2, Msgn1, Rpusd2, Rasal3, Dnajc15, Tmem94,
Fasn, Irs2, Vps26c, Ddb2, Pitpnm1, Rbm4, Trmt44, Mpdu1, Ppp1r9a, Rinl, Pdia6, Wdr81, Nudt16, Bysl, Cnpy3, G430095P16Rik, Irak1bp1, Cdk2, Tbc1d15, Mecp2, Znfx1, Uba5, Txnl4b, Crlf3, Elac2,
Dctn3, Fip1l1, Vps11, Exog, Nanos1, Spata2, Daglb, Scmh1, Katnip, Hrh3, Rgs19, Ptpn23, Supt16, Alkbh2, Enox2, Lpar6, Ifngr1, Smad3, Mllt11, Zfand2b, Ppan, Inpp5a, Gpkow, Alox5, Acyp2,
Casp6, Ccar1, Mgst2, Pfkfb3, Cnn3, Sec14l1, Abhd17b, Cebpa, Rpp21, 9530068E07Rik, Pcid2, Zfp322a, Ndrg3, Smagp, Lrba, Gpr107, Prkar1a, Gnaq, Ppargc1b, Bin1, Atg12, Vars2, Hspa1l, Polr3a, Atxn2,
Wdfy1, Dync1h1, Cyrib, Irf2, Lyrm9, Elmo2, Dusp7, Ccdc77, Ints3, Gga1, Acd, Fkbp11, Tspyl1, Hyal3, Cisd2, Ldb1, Uchl3, Itgb1bp1, Cfap46, Haus5, Nrm, Taf7, Tmem120b, Rab4a, Zfp458,
Cinp, Fam162a, Phc3, Hebp2, Nipsnap2, Ly6g6d, Insig1, Fads1, Mon2, Mrpl11, Psmc4, Eif1ad, Gxylt1, Tbxas1, Med9, Fbxo31, Trmt2a, Zfp61, D16Ertd472e, Slc22a5, Ttc28, Kctd7, Taf11, Cdca4, Fa2h,
Cat, Triobp, Gm10762, Zfp438, Rhbdf2, Vdac3, Ninl, Klhl20, Ticam1, Fkbp4, Psmd9, Axin1, Msmo1, Mpg, Uqcr10, Slc35f6, Dhx16, Usf1, Cd1d1, Ppp2r5d, Oxld1, Cpap, Polr3c, Adprhl1, Ptgir,
Rpa1, Nudt17, Pde4a, Calu, Acss2, Pex26, Slu7, Gabarapl2, Prdm15, Tor1a, Pik3ca, Nckipsd, Slc7a8, Ntpcr, Tbpl1, Tars1, Eef1akmt1, Rwdd1, Pou2f1, Ddx39b, Cdca8, Pus1, Mocs1, Sdhaf3, Cyb5r1,
Zfp119a, Prkcd, Sugp2, Cracdl, Psmg1, Washc5, Rdh13, Ctdsp2, Catsperg1, Fam228b, Kdm4d, Cox6b1, Osbpl7, Tango2, Sipa1l3, Pum2, Kbtbd7, Slc25a40, Tcaim, Trav13-4-dv7, Tom1l2, Dnttip2, Ugt1a6a, Gm42688, Dido1,
Kcnq5, Septin2, Tbccd1, Nomo1, Cdkl5, Slc4a1ap, Snx20, Ncstn, Vav3, Wdr31, Zfp280c, Arpc5l, Gm20431, Nfx1, Fkbp2, Sesn3, Cyth2, Mknk1, Gm6034, Diaph3, Tle1, Cd200r1, Zfp704, Siah1b, Chfr,
Slc66a1, Oip5, Gatb, Nhlrc2, Arih1, Dbil5, Tgfb1i1, Rpsa, Ncf1, Kcnc3, Cnot2, Terf2, Zfp850, Adcy9, Coq5, Rmc1, Gne, Rbm42, Lig1, BC051142, Scgb1c1, Brf1, Pde4d, Naxd, Cad,
Lyrm7, Phf12, Wdr6, Arb2a, Chaf1b, Shisa5, Hhex, Ap2m1, Clec16a, Rxra, Ube2n, Mzf1, Kdm4b, Ascc1, Kat2a, Cyb5b, Pdp2, Tasp1, Prpf40a, Orc1, Ccdc71, Riox1, Aurkb, Gramd2b, Sae1,
Cenpn, Rap2c, Ccdc50, Mxd1, Phlpp1, Anapc2, Tmem203, Camta1, Rtf2, Zfp606, Pfdn2, Casp7, Rnf126, Pdlim7, Spata33, Taf8, Cstdc5, Sqor, Chrac1, Tusc3, Rprd1a, Zfp846, Fyn, Rac3, Mtmr3,
Zscan12, Ykt6, Exoc5, Snx14, Pbx3, Eif5a, Mdm4, Wdr82, Dhx30, Brd1, Dolk, Mis18bp1, Als2, Slc35h1, Idnk, Tmppe, Churc1, Polr1g, Psmd14, Dohh, Pomgnt1, Shc1, Ada, Pbxip1, Nsd3,
Tubb2a, Gm14326, Cdc7, Plekho2, Ift46, Khk, Flcn, Notch1, Stk24, Rars2, Apex1, Timm22, Limk1, Afap1, Mettl4, Tdp1, Atm, Adam8, Ift22, Pwwp2b, Tmem222, Adi1, Supt5, Gclc, Acadl,
Nfxl1, Gm7008, Slc48a1, Ddrgk1, Yars2, Lrig2, Pgm2, Taz, Fhip2b, Zfp512b, Gm14548, Pgpep1, Tsfm, Zfp667, Mrtfa, Btla, Slc12a7, Cep128, Rab8a, Golgb1, Osbpl9, Prrc2a, Ankle1, Dvl2, Six1,
Txndc16, Erg28, Usp47, Rubcnl, Gk5, Pear1, Ro60, Cnpy2, Evi2a, Pitpnb, Iba57, Sec61g, Syngap1, Morn2, Hmgb2, Rnf215, Ubap2l, Tysnd1, Arap2, Exoc3, Nifk, Taok3, Rpain, Maml1, Bst2,
Fkbp15, Usp38, Gm21969, Gls, Pkmyt1, G6pdx, Ier2, Orai3, Mms19, Isy1, Pcm1, Ccdc38, Emd, Lrrc58, Tsn, Slbp, Cbfa2t2, Rps2, Nin, Dclre1a, Ift52, Kif13a, Lancl1, Agps, Mbd3,
Ncor2, Actr1a, Rabgap1, Tmem68, Eif4a1, H2ac23, Polr2b, Hace1, Gdi2, Zfp91, Cd52, Rad51c, Slco2b1, Rfx1, Sgo1, Cnot1, Blm, Fzr1, Kpna3, Fbxo28, Rrm1, Ppip5k2, Zfp764l1, Gapvd1, Ccnq,
Fbxo9, Napa, Hells, Rcor2, Rassf3, Psat1, Tut4, Tm6sf1, Nus1, A630001G21Rik, Vwf, Cox5b-ps, Zfp90, Dot1l, Uxt, Sidt2, Stfa1, Snrnp200, Tmem183a, Mkln1, Scand1, Slc38a7, Alkbh4, Ulk4, Tle4,
Hspbp1, Srrt, Tmcc3, Isg20l2, Epha7, Shld2, Nudcd3, H2az2, Ctsd, Rlf, Kcnj11, Shmt2, Pip5k1b, Osm, Alox5ap, Mrm1, Ankmy2, Pank4, Mecr, Phpt1, Pdxk, Rnps1, Wdpcp, Ccdc51, Prdm11,
Hif3a, Pi4ka, Klf5, Dnm2, Ccar2, Ext1, Pno1, Clec5a, Ppp3cb, Uggt2, Taf6l, Dpm1, Zkscan6, Asb6, Nupr1, Dpy30, Eef2kmt, Creb3l2, Ndc80, Nxt1, Uqcrb, Tbcd, Lypla2, Tmx1, Cacnb1,
Smtn, Pmm2, Hprt1, Nabp2, Ube3b, St8sia4, Fuom, Nfkb2, Il12a, Slc24a3, Fstl3, Rnf168, Rnf6, Tpm3, Crebl2, Kdm6b, Arhgap4, Aloxe3, St8sia1, Fbxl21, Vipas39, Eef1g, Cdipt, Zfp638, Rom1,
Tlcd2, Jak2, Gga3, Pcx, Adgrg1, Rpl38, Lekr1, Tpk1, Tob1, Tatdn2, Utp15, Dph7, Psmb7, Psen1, Rasgrp4, Fam178b, Ccdc82, Mmp9, Dgkd, Socs3, Zfp607b, Ankrd24, Rab24, Pcyox1, Selenop,
Slc27a4, Hexim2, Atosb, Pim3, Slc7a11, Shcbp1l, Spag4, Ap2b1, Dpp3, Exoc2, Vps33a, Naa40, Uspl1, Entpd7, Bach1, Cibar1, Ehd4, Gatad2b, Itm2b, Adam17, Fmnl1, Cst7, Polr2f, Celf2, Zfp623,
Prkci, Asb1, Mtor, Wars1, Cdk6, Atg3, Mrpl15, Ticrr, Prmt3, Mcrip2, C2cd5, Eif5b, Zfp219, Trbv1, Dis3l, Gpr108, Gm27021, Rbl1, Dmap1, H2bc4, Arhgdia, Tyw5, Plg, Rnpep, Vbp1,
Ccdc116, Hnrnpm, Gstp1, Cacna1s, Polr2e, Pskh1, Man1a, Naf1, Armcx4, Uck1, Cd44, Nup107, P3h1, Zbtb5, Steap3, Mrpl2, Chad, Ddx19b, Dgkz, Smarca5, Frmd8, Ncam1, Ndufb5, Gcfc2, Isoc1,
E4f1, Tecr, Gstm1, Brwd1, Gpd1l, Ccbe1, Kit, Ptpru, Abcc4, Itprid2, Socs5, Tpcn2, Ggt7, Knstrn, Sbno2, Tspan18, Col11a2, Ccdc88a, Mad2l2, Ift70b, Hps5, Fam151b, Ccdc57, Snx25, Pdpr,
P2rx4, Uxs1, Ing5, Trip12, Aptx, Aimp1, Gatad1, Ninj2, Hic2, Slpi, Nf1, Espl1, Nkiras2, Rnf111, Ppp1r15a, Cyb5r4, Wdr75, Ydjc, Rad50, Stx8, Smyd2, Zfp799, Tbc1d14, Irf9, Eif2d,
Zxdc, Enkd1, Akr1b1, Park7, Cwf19l1, 4930523C07Rik, Glg1, Slc12a6, Xylb, Rasl2-9, Fyttd1, Swt1, Xrcc3, Pycr2, Pck2, Manea, Fam114a2, Tsc22d3, Tns4, Sdf2l1, Klhl22, Grcc10, Ipo11, Zfr2, Cd72,
Nemp1, Rsad1, Ap4e1, Cblb, Atp5pf, Pbdc1, Stk35, Plxna3, Rpl37a, Zfp593, Mtmr6, Hsd11b1, Ets2, Gbp9, Ypel1, Zfp268, Cog6, Gtf2h1, Snrpd1, Slc25a19, Tlr13, Tmem161b, Smpd3, Kif1b, P4htm,
Snupn, Tmem70, Ggnbp2, Zfp120, Inppl1, Dnajc18, Zfp809, Klf9, Slc35a4, Tiam1, Arhgef3, Pyroxd2, Tbrg1, Ccdc66, Ube4b, Ginm1, Lrrc66, Dpf2, Anxa5, Mknk2, Kat5, Tmem168, Man2a2, Thg1l, Pdf,
Xdh, Spdya, Magoh, Spr, Nubp2, Rbfa, Adss1, Vps36, Tpgs1, Itpk1, Pank2, Nlrx1, Cln6, Trim16, Fam219b, Vav1, Srp9, Rbmx2, Tedc2, Mcm3, Ube3d, Napsa, Atp8b2, Fam229b, Ddc,
Srsf5, Pex10, Cox10, Wfdc3, Tmed5, Lrriq3, Zfp637, Fgfr1op2, H2bc3, Bend4, Phka2, B3galnt2, Pinx1, Crip1, Kif15, Gss, Sgf29, Gabpb2, Immp1l, Ruvbl1, Cgas, Tnfrsf14, Dbp, Rpl31, Ric8b,
Tacc1, Cirbp, Crat, Fam117b, Slx9, Eif3j1, Rab11fip2, Tigd5, Kif17, Mmgt2, Ush1g, Nudt4, Pdik1l, Wdr12, Rbm26, Tex14, Mapk8ip3, Scaf1, 4930544D05Rik, Sart1, Rbm48, Slc9d1, Btaf1, 2210016L21Rik, Timm9,
Timmdc1, Acsf3, H2bc7, Tmbim7, Rapsn, Prkn, Dgkq, Trim34a, Uevld, Bcorl1, Slfn8, Rock1, Ap3d1, Rbbp9, Gnpda1, Nucleolin, Gm10384, Ifnar2, Acbd5, Cfap210, Kifbp, Spg11, Kras, Yeats4, Mtcp1,
Casp4, Tmed2, 1500011B03Rik, Atpaf2, Bclaf3, Slc38a6, U2af1, Gtf3c1, Man1c1, Cd68, Ube2o, Gns, Akap11, Ints6, Gm28051, Vps26a, Kcnj2, B3glct, H3-3a, Mxi1, Lrrc24, Lbr, Trpc4ap, Rad51, Prdx3,
Pnpla8, Hibch, Emc10, Dhx29, Rae1, Poldip2, Morc3, Gnpat, Gm28047, Alg6, Ppil6, Pkd1, Utp25, Zfp788, Arc, Use1, Insig2, Ocrl, Get3, Mettl22, Gmpr2, Pabpc1l, Smdt1, Foxj2, Prdx1,
Vgll4, Ern1, Paqr4, St14, Lrpprc, Cep290, Decr1, Slc35a5, Lyrm4, Bank1, Mix23, Zfp949, Zdhhc2, Tnfrsf9, Atg7, Tubgcp4, Xpa, Cryz, Cul5, Nub1, Ofd1, Copg1, Mt1, Eif3l, Med10,
Ing1, Rsrc1, Clint1, Laptm4a, Dnase1l1, Yars1, Ids, Sf1, Ccnl2, Ankrd12, Atp1a2, Stim2, Prkacb, Mbp, Srsf3, Igtp, Nme6, Idua, Mapda, Hikeshi, Atad1, F3, Csf1, Nfu1, Lyz2,
Pofut2, Canx, Anp32a, Mrps22, Thra, Mepce, Srprb, Slc33a1, Prr14l, Chid1, Nemf, Chmp2a, Mrps31, Mynn, Relt, Ppp2r2a, Cd5, Pex11g, Nol7, Chdh, Cnot8, Tfr2, Keap1, Mindy3, Elovl1,
Ckap2, Gm13275, Rhbdd1, Zcchc4, Styk1, Paxip1, Bacc1, Ube2s, Nsa2, Qdpr, Vcf2, Gdpgp1, Zfp746, Zbtb10, Slc19a1, Ubxn6, Cfdp1, Eid2, Msantd2, Smg6, Klk1b11, Alg9, Ncbp3, Mrpl34, Gtf2e1,
Golga1, Fam220a, Nampt, Dnmt3b, Il1r1, Clns1a, Ssbp3, Camp, Ampd3, Helq, Rgs2, Dusp19, Hspa13, Tmem25, Amd1, Hddc3, Mrpl42, Golga4, Ints8, Lysmd1, Sass6, Dock11, Prkch, Prkd3, Rbck1,
Atp8b4, Fan1, Rpl9, Fam174c, Rad54l2, Golga5, Clec4a3, Senp7, Sirpa, Tfip11, Atp5pd, Mertk, Nop9, Abi2, Spty2d1, Sirt1, Zbtb39, Caprin1, Nol4l, Bicd2, Arhgef10l, Misp3, Ranbp9, Csnk1d, Atxn7l3,
Faap24, Brd7, Arf2, Rpn1, Ets1, A730061H03Rik, Soat2, Polh, Cdkl2, Samsn1, Trappc4, Tap2, Asah1, Trappc2l, Pkn1, Eif3m, Ippk, Btbd6, Gadd45g, Tmub1, Mctp1, Gla, Cbx7, Rps6kb1, Alkbh6,
Syp, Lhfpl2, Eef1d, Exoc8, Kdg4, Ash2l, Il6st, Zfp938, Saraf, Dusp5, Eef1akmt3, P2rx3, Prpf3, Hnrnpul1, Clptm1, Mterf3, Gm9936, Cdc42bpg, 6820408C15Rik, Nck1, Fchsd2, Slc25a42, Prex1, Nucb2, Smox,
Tmem179b, Hp, Cplx3, Ddx31, Hemk2, Rbm22, Rabl3, Carm1, Itm2c, Ift54, Arl11, Med12, Kif2a, Cep162, Pak1, Arf4, Sltm, Fam89b, Ing3, Gcc2, Ccnd1, Ryr1, Sft2d2, Myo1d, Abhd17c,
Gas2, Tnfrsf1a, Ufl1, Rasal1, Spata2l, Ccdc177, Hacl1, Nle1, Tnfaip1, Slc35a2, Megf8, Gle1, Mcoln1, Trav6n-6, Rnaseh2a, Bmpr2, Nqo2, Tst, Ecpas, Ccno, Odf2, Ikbkb, Inpp5k, Ndufv2, Bbs5,
Trim12c, Scp2, Kdm5d, Ugdh, Trpm7, Bard1, Brca2, Tmem259, Brip1, Rit1, Ylpm1, Ablim2, Zfp598, Slc36a4, Psd4, Nup93, Arpc1a, Zc3h15, Cycs, Cyren, Ntan1, Zscan26, Entpd5, Rnf144b, Zfp771,
Pced1a, Sumo2, Gm27029, Skap2, Kiaa0100, Slc25a36, Slc43a3, Rangap1, Zfp655, Zfp706, Eed, Rapgef6, Adgre1, Dab2ip, Zyx, Esr1, Rpap1, Efna1, Zfp62, Dctn4, Pnrc2, Adprm, Rbmxl1, Med28, Atp5f1a,
Gpr18, B3gnt3, Ddx27, Ndufa3, Rpl29, Siral2, Thap2, Tmed4, Siglec1, Wdr36, Tkt, Pcmt1, Grhpr, Tcf3, Apeh, Cdc50a, Gtpbp8, Clcn2, Hivep2, Il1r2, Xrn1, Rhoq, Acap2, Pzp2, Zmynd12,
Chkb, Pigw, Pde7a, Slfn2, Zfp541, H2ac7, Trir, Becn1, Cox5b, Tlr1, Wdr24, Pcdh17, Nsf, Tia1, Nop58, Mettl27, Stab1, Etv3, Ankle2, Cnp, Coro1b, Amz2, 4930404H24Rik, Ttc1, Cldnd1,
Mfng, Mid1ip1, Arvcf, Mt2, Lrif1, Zfp87, Zfp142, Trim36, Dcakd, Gsdme, Slc30a6, Terf2ip, Ccdc163, Sri, Rbm41, Hivep1, Ctse, Smc3, Dpy19l3, Nlrc5, Metap2, Kcng2, Supv3l1, Hmga1, Dhx32,
Cfap184, Cacng3, Ttk, Ube2m, Txnrd3, Ndufa5, Svop, Uba7, Kars1, Pogk, Man2a1, Stard10, Zc3h12a, Ppp1r2, Parl, Atf5, Dennd1a, Pcca, Gbp4, Smpd4, Tex9, Vwa8, Rhebl1, Kctd11, Mnd1,
Sco1, Fcgr4, Flywch1, Lrrc8d, Gnpda2, Scrn2, Tpd52l2, Zdhhc7, Bcor, Ark2n, Pik3r1, Ccdc63, Slc25a51, Ap1g1, Fmc1, Trip10, Lman2, Tm9sf1, Brat1, Ss18l1, Tmbim6, Asphd1, Ubiad1, Gpaa1, Smarce1,
Rab6a, Eif3b, Kif21b, Ubl5, Uba52, Rpl22l1, D930048N14Rik, Kantr, Arv1, Spindoc, Rpl7a, Timcc, Aven, Cstf3, Sytl1, Mthfr, Ctsc, Asgr1, Eml5, Abhd3, Spop, Srsf10, Prkag1, Tmem263, Ier3,
Mms22l, Zfp839, Vgf, Aff4, Oser1, Sympk, Csrnp2, Tmem106a, Psmd4, Scaf4, Rnf113a1, Gm20521, Ppm1f, Rpl18, Ddx3y, Emc1, Snx5, Tmem126b, Ndufs6, Cplane2, Ctdspl2, Dnajb2, Hnrnpf, Cyfip2, Bcl2a1d,
Hbs1l, Poc1a, Zfp652, Vps4b, Nkapl, Snu13, Gpr156, Tmem201, Irf1, Dnaja3, Pgap6, Exd1, Arhgap1, Asnsd1, Ptpre, Prtn3, Bloc1s2, Atp5f1b, Borcs5, Ift74, Npc2, Inka1, Ripor2, Hps1, Slc5a11,
Kif13b, Noc3l, Taf1, Flot1, Sfpq, Ppp1r3e, Hypk, Erbb3, Insr, Ap1ar, Golga2, Csgalnact2, Nr2c2, Dgcr8, Bbof1, Plekhh2, S100a2, Xrcc2, Tdrkh, Ifi35, Plp2, Tmem106c, Ankrd52, Polr2m, Birc2,
Rpe, Impact, Npepl1, Pigf, Exoc7, Ssrp1, Gmeb1, Myl6, Lilrb4a, Rbm6, Gnai2, Zfp1, Asrgl1, Ufm1, Zfp148, Gskip, Mcm7, Tollip, Cptp, Chd1l, Ppp1r12c, Myo5a, Spry4, Reps1, Aplf,
Ireb2, Troap, Vps13a, Rrm2b, Slc38a10, Larp7, Smim13, Cbx6, Timm10, Sec22a, Coq6, Mccc2, Itgb7, Fkbp8, Adgrg3, Rpl15, Pals1, Elp5, Pi4kb, Gde1, Ccdc47, Ap3s2, S100a13, Ntmt1, Neu1,
Fancd2, Ccdc73, Caap1, Klf10, Ankrd13d, Skp1, Grk6, Batf, Foxn3, Crem, Slf1, Dbnl, Ssmem1, Slc37a2, Ccne1, Lbh, Hspa4l, Foxa3, Fbxw11, Med25, Igsf6, Brd8, Trim46, Szt2, Slc52a3,
Mta2, Apba1, Tmem198b, Ccnf, Utp6, Thoc2, Ndufa13, Mims1, Zc3hav1, Jade3, Pitpnc1, Smc2, Septin7, Kmt2d, Serf1, Fcgr2b, Acy1, Tars2, Atg16l1, Yjefn3, Sms, Eid1, Sipa1l1, Arhgap39, Appbp2,
Sumf1, Pde8a, Zfp709, Sgpp1, Cul2, Wdr5b, Sec14l2, Ulk3, Grin1, Rftn1, Oit3, Serpine1, Rita1, Dennd2c, Ccp110, Dock4, Arl2bp, Hsd17b11, Dda1, Rbm27, Gorasp2, Nostrin, Pilrb2, Actb, Klf13,
Herpud1, Ebna1bp2, Lrrc59, Stx4a, Dnajc8, Asb7, Cdk12, Abca3, Rad18, Scaf11, Irak2, Tm9sf2, Mamdc4, Cass4, Aatf, Mpc2, Fam131a, Nfix, Oaz2, Socs4, Gcat, Kif3a, Ptpn6, Mrpl28, Akap13,
Usp42, Dnm1, Abi3, Mad1l1, Dcun1d5, Slc60a2b, H4c1, Kmt2e, Osbpl11, Rdx, Brap, Hilpda, Nans, Taf6, Haus2, Naa35, Gpat4, Dclre1b, Lrrc27, Stam2, Heatr6, Klhl12, Impdh2, Ttpal, Gnptg,
B3galt4, Mbtps2, Saxo2, Atxn3, Prss27, Fxn, Mgrn1, Mdn1, Prorp, Plac8, B930094E09Rik, Rps4x, Otos, Zfp715, Vrk2, Gm49342, Marf1, Mrps6, Lamtor4, Mindy1, Mat2a, Cd33, Tgs1, Tmem69, Ankrd46,
Slc25a11, Gm29427, Trnt1, Gm12258, Fnbp1, Zranb2, Trp53inp2, B3gnt2, Ano6, Sugt1, Ank, Stk25, Cript, Tbl3, Txnl4a, Kin, Brdt, Fgd6, Zbtb1, Wdr55, Specc1, Pstpip1, Gpr141, Tm2d3, Strip2,
Kctd2, Enoph1, Ppil3, Des, Prmt5, Tfe3, Pip4k2b, Pttg1, Kif20a, Mbtps1, Dcaf11, Jmjd1c, Rest, Prkar1b, Slc25a16, Lemd2, Ptrhd1, Klhl17, Rnf167, Rhoh, Pfn4, Cep120, Cdr2, Pde6d, Haus6,
Atl3, Tax1bp1, Ppp1r8, Stag2, Gsk3a, Ifnar1, Ca5a, Pelp1, Gpr150, Wwp2, Rpusd4, Rgs1, Sec22c, Fntb, Ppard, Rpl8, Nktr, Amer3, Gm20518, Tsc2, Taf1d, Vash2, Katnbl1, Mospd3, Yipf6,
Sfswap, Lpp, Trim30a, Ccdc174, Tnfaip2, Slc25a26, Fcor, Rad23a, Fth1, Apc, Pnn, Ddi2, Elp6, Cmtr1, Thap4, Flvcr2, Ndufb7, Hsdl2, Loxl3, Ddx3x, Ccdc12, Bloc1s3, Abhd4, Rps18, Ino80e,
Tarbp1, Znrd2, Ankrd16, Dpysl2, Zfp668, Serbp1, Ogfod2, Jag1, Spata13, H2ac13, Rpl28, Nmral1, Tti2, Dhx15, Rps24, Lgals8, Iqgap3, Dffb, Pld3, Eno1, Zfp629, Nars1, Zfp874b, Scrib, Emilin1,
Ciao3, Pcdh1, Hspbap1, Unc45a, Hmbs, Ikbkg, Aup1, Gtpbp10, Hmgcr, Supt7l, Kdm3a, Asxl1, Iah1, Sacm1l, Btbd2, Vsir, Ndufb2, Ptpn11, Prorsd1, Capn1, Lat2, C1ql1, Cmpk1, Lst1, H2-K1,
Lair1, Map4k2, Plod1, Elavl1, Clec12a, Dusp2, Mrpl30, Rchy1, Atp5if1, Coa7, Lrrc25, Thumpd3, Ctbp1, Tssk6, Ywhaz, Anapc5, Eprs1, Ehmt1, Tbrg4, Nras, Cfap97d1, Atp13a2, Hoxa9, Tfpt, Fkbp3,
H13, Napepld, Psph, Tec, Ndufa2, H1f4, Phgdh, Rnf135, Ccnb2, Poc1b, Nipbl, Rab31, Tspan5, Riox2, Mob2, Atg14, Ppp1r9b, Tut1, Med20, Gm28557, Epm2a, Elf3, Bltp1, Vps39, Mgat4b,
Wars2, Nudt7, Srr, Cep164, Grap, Mmp7, 2310009B15Rik, Dip2b, Pkd2, Cnbp, Ano8, Uqcrh, Zfp146, Cpne2, Lypla1, Hspa5, N4bp2l1, Slc35d2, Them4, Ap5m1, Rfx2, Ammecr1l, Trafd1, Cfap58, Btnl9,
Grsf1, Dnajc27, Rnft1, Gpn1, Lrrk1, Erfe, Nit2, Txlnb, Nmnat1, Prmt2, Evi2b, Xtbd1, Uqcrq, Actr8, Nek3, Gnat2, H60b, 4930519G04Rik, Klhdc10, Adpgk, Map3k14, Galns, Cx3cr1, Zfp691, Paox,
Bloc1s1, Nfil3, Calm3, Eif3a, Eva1c, Rnft2, Zfp608, Tprkb, Myh9, Mien1, Scarb1, Rwdd2a, Uqcrc1, Arhgef2, Clp1, Gm19684, Kdm4a, Mgll, Utp11, Pdss2, Lrrc14, Septin6, Nsmce3, Myo9b, Isca2,
Shfl, Ubl3, Extl3, Zmynd8, Ubald1, Ptp4a1, Ppp2cb, Mtf1, Hsd3b7, Fam107b, Ints4, Taf3, Polr3e, Chek1, Psmd13, Ezh2, Bcat2, Pold2, Cd177, Atp6v0d1, Qrich1, Pate2, Rbx1, Mlxip, Dusp12,
Cdnf, Hrh1, Psmb5, Cmc2, Mat2b, Ube2b, Frmd4b, Plekho1, Pomp, Elovl5, Metap1, Rab35, Spaca9, Sox4, Zfp398, Oxr1, Atad5, Elp2, Ska2, Nsun4, Ndufb4, Zfp248, Vps13d, Mmadhc, Cyth4,
F10, Pds5a, Nop56, Arhgap9, Tasor, Pabpn1, Hs6st1, Tnfaip3, Nfkbiz, Il15ra, Rrs1, Ercc6l2, Ints11, Ensa, Phf7, Sec61a1, Ugt1a6b, Sigmar1, Ufsp1, Senp2, Zfand1, Npdc1, Zfp658, Bag6, Kctd9,
Nlrp12, Txnl1, Dnajb6, Cox6c, Ikzf2, Stk17b, Magi3, Ttc7, Mtmr14, Plekhg3, Sgsh, Iffo1, Ntng2, Nubpl, Mob1a, Iqcb1, Jmjd8, Eral1, Rcc1, Cep295, Fbxw2, 2610021A01Rik, Ercc4, Commd1b, Cpeb3,
D3Ertd751e, Paqr3, Gm5617, Mast3, Herc6, Eif4g3, Dhrs11, Nr3c2, Lage3, Pcnt, Kat8, Ficd, Hdac7, Zfp932, Dnajc10, Med26, Abca13, Myo18a, Por, Slx1b, Wdr33, Mbd2, Lgals1, 1110004F10Rik, Hyal2,
Angptl4, Azi2, Hadh, Fuz, Klhl15, Mphosph8, Clasrp, Ube2a, Adap1, Zfp39, Mgat5, Mgam, Prag1, Foxj3, Nr1h3, Tnfrsf12a, Cast, Dok1, Nsun2, Sipa1, Rbm19, Mnat1, Lrp4, Rhbdd2, Neurl2,
Myo1c, Lbhd1, Pex1, Tmem67, Mon1a, Glo1, Wtap, Pilrb1, Zkscan4, Ptpn9, Cgrrf1, Col4a2, Polr2g, Fut8, Pbrm1, Sec22b, Slc31a1, Plekhg2, 2610318N02Rik, Nol8, Wdr53, Flot2, Sgip1, Mrrf, Cfap299,
Alg14, Tk1, Iqcg, Mre11a, Ddx41, Cdk16, Nedd8, Thoc3, Slc25a25, Mrps9, Pram1, Cfap57, Mysm1, Dnase1l3, Senp8, Lsm7, Dnaaf1, Yju2b, Cd2bp2, Anp32b, Aldoa, Rac1, Erp29, Ngdn, Coq10b,
Urod, Gm13283, Poli, Usp46, Cog1, Tmem80, Bicdl1, Fhl4, Dtymk, Ttc39d, Mettl16, Exosc7, Dnajc25, Mtfmt, Hmbox1, Tarm1, Med8, Pxmp4, Rnh1, Abhd11, Ajuba, Mcee, Samd1, Ska3, Atg16l2,
Rbak, Thoc1, Rpl7, Fhl3, Rab5b, Srf, Pgam5, Zfp790, Smarcd1, Rab22a, Ddx46, Glod4, Csf2rb, Galnt3, Wdr83, Gpr19, Garin5a, Ap1b1, Kcnab3, Lars2, Mfge8, Filip1l, Rpap2, Tent4a, Tnip1,
Cdk8, Syncrip, Stradb, Mc5r, Atp1b1, Rnf149, Lif, Ilk, Zc3h4, Cdon, Cops4, Arid1b, Cybb, Plcg1, Trps1, Dpagt1, Esrra, Meak7, Arl1, Uqcc6, Mrps11, Erich5, Dhrs9, Piga, Prpf31,
Frat2, Top3b, Ddah2, Slc9a9, Oas1g, Dram1, Wipi1, Golga7, Slc1a5, Wipf1, Crocc, Capn10, Dnajc30, Gtf2h2, Ndufab1, Ift122, Ccdc122, Tm2d1, Fyco1, Zfp644, Snrpb2, Dnajc11, Setmar, Uqcc5, Ppid,
Vps18, Slc39a7, Hoxa10, Nup50, Fbxo46, Phldb3, Hs3st3b1, Stx17, Wdr37, D5Ertd579e, Bbs10, Yipf2, E2f1, Trim25, Ogdhl, Tmem39b, Dtx3l, Clcn3, Proser3, Anapc4, Brf2, Slc68a2, Ddx39a, Tbcel, Ift27,
Cetn4, Usp16, Bhlhb9, Sfmbt1, Uggt1, Mastl, H2ac4, Rab13, Eapp, Ift88, Glmp, Ubac1, R3hcc1l, Stk3, Ndfip2, Tbc1d8b, Rassf8, Setd5, Macf1, Nt5c, Rpl13, Nutf2, Gstm4, Spns2, Nt5c3,
Bbip1, Tatdn1, Sord, 2410002F23Rik, Lasp1, Eif3i, S100a10, Aoah, Mettl6, Akr1b10, Mak16, Necab3, Asic3, Hnrnpa1, Dennd2d, Vma22, Aspscr1, Tax1bp3, Mmachc, Trpt1, Dedd, Usb1, Marchf1, Ncdn, Mdc1,
Wdtc1, Siglece, Pik3ap1, Palb2, Casc3, Fbxo11, Baiap2, Mettl18, Gramd1c, Rnf19b, Spryd3, Hal, Malt1, Sh2d1b1, Slc17a5, Mcm3ap, Tsr2, Heatr5a, Fam43a, Hmox2, Osbpl8, Sanbr, Naa38, Plcl2, Rps9,
Naip6, Ktn1, Mgst1, Hmgxb4, Stx18, Acot9, Cbx4, Brme1, Mrpl44, Ppfibp1, Coro1a, Zfp36l1, Gfpt1, Cep192, Kansl1l, Disp1, Myl2, Scarb2, Crot, Ski, Tbc1d25, Lpxn, Top2a, Sprtn, Serpinb6a,
Sesn1, Dnajc3, Habp4, Bcap29, Zbtb40, Lrp10, Traf6, Fam98a, Suclg1, Rfc1, Stx16, Tmed3, Pla2g4a, Glyr1, Gtf2f1, Fcho1, Ndufa6, Mogs, Pnp, Kif9, Il6ra, Cwc15, 2310022A10Rik, Nsun6, Ca9,
Glt8d1, Top1, Setd3, Sgsm3, Snx30, B4galt7, Ttc38, Samd8, Rab26, Six4, Paip2b, Mtch2, Atpaf1, Tph2, Ighg2c, Plag1, Ube2f, Lmbrd1, Pkm, Myadml2, Cib2, Prdx4, Msn, Ndufs2, Gak,
Pomk, Zfp758, Psmc6, Glmn, Gtf3c4, Zfp24, Scfd1, Stc2, Irf5, Uqcr11, Iws1, Cct5, Upf3a, Rab3gap1, Tti1, 6030452D12Rik, Adora2b, Ext2, Lpar5, Trmt61a, H3c2, Dennd1c, Kxd1, Anapc13, Nxt2,
Lsm3, Eeig2, Tmem131, Prg3, Rmp64, Mgme1, Nxpe3, Ipmk, Ube2l3, Rad9b, Stat5b, Lonrf3, Slc43a2, Ndufaf6, Mtpap, Btrc, Ppm1m, Rpf1, Nmi, Narf, Icmt, Gm13278, Atg101, Tceanc, Qtrt1,
Dedd2, Inpp4b, Sh3bp1, Nat14, Map7d1, Mrps30, Ptprn2, Hmgcs1, Ccdc85b, Tsg101, Psmb9, Pank1, Nme1, Casp9, Pus3, Capzb, Fbxw10, Commd8, Fanca, Cpt1a, Inpp1, Bag1, Gstz1, Slc35f5, Tex2,
Ppp6c, Zdhhc14, Zfas1, Foxk1, Isoc2a, Gm2a, Sgk1, Susd3, Rps15, Aldh3a2, Sap30bp, Alkbh8, Gstt3, H2bc9, Mcts1, Tctn1, Pmm1, Zfp558, Eri1, Vcf1, Arl6ip1, Or10aa1, Rbm33, Zik1, Cdk1,
Ing2, Rpl10, Serpinb10, Hmg20b, Polr1a, Sp2, Birc5, H1f2, Zfp512, Mrps35, Ifitm6, Cln8, Ralgapa1, Bivm, Lpin2, Cyb5rl, Itga8, Ndufb11, Slc29a2, Zfp866, Zbed4, Tmt1a, Actn3, Slc60a1, Dpf1,
Tomm6, Thyn1, Srrm3, Clcn5, Trmt13, Emc6, Bin2, Ttc16, Tceanc2, Snx8, Rbfox3, Akirin2, Sqle, A830005F24Rik, Rabep1, Ralgapa2, Brpf1, Mcm8, Akr1a1, Zfp275, Ranbp6, Srebf1, Raet1e, Nop10, Aprt,
Atn1, Immt, Mmp19, Cc2d1a, Nmbr, Csnk2a2, Sema4a, Btg3, Apex2, Twf1, Diaph1, Uba3, Glul, Cradd, Ciz1, Dgat1, Brca1, Kmt5a, Ice1, Zfp27, Dhx8, Dmwd, Rps6kb2, Gpatch4, Ndufs4,
Ftl1, P2ry1, Laptm4b, Xkr8, Lrrc1, Rnf115, Dnajc21, Dcps, Cep350, Rps26, Slc12a5, E2f2, Tsga10, Dcaf6, Atf4, Smad4, Vpreb1a, Dpp7, Prdx2, Ints6l, Coq8b, Ubqln4, Ptpn21, Cd53, Dusp6,
Dynlt2b, Tpd52l1, Fbxl3, Nadsyn1, Arhgef19, Entpd1, Traf4, Cuta, Smn1, Tmem87b, Snx19, Tanc2, Ppm1l, Traf2, Txlng, Gpsm2, Unkl, Sugp1, Ttll12, Ino80c, Ak1, Wdr76, Celf6, Ube2ql1, Iqgap1,
Gm20715, Dhx34, Ucp2, Snx18, Stard7, Cltc, Mprip, Ercc8, Mylpf, Copb1, Bub1, Paics, Psmb2, Atf2, Ercc3, Scnn1g, Pkib, Krcc1, Arhgef28, Tob2, Neurl3, Snx4, Snai3, Foxo4, Abcb7,
Nup188, Pick1, Trib1, Gpatch8, Bloc1s4, Dusp23, Ankzf1, Cep250, Cd300e, Rsbn1l, Xpo7, Serp1, Asf1a, Fancl, Saxo6, Actr10, Znhit2, Kat6a, Epb41l2, Parp10, Furin, Hcfc1, Dcph1, Cfl1, Cdc20,
Pcdhgb7, Ubn2, Washc3, Cdkn2d, Pex7, Mettl25b, Cdkl4, Golga3, Gm1110, Pabpc4, Cdc42se1, Ppp4r4, Dennd6a, Slc50a1, Cabin1, Npr1, Gid8, Hnrnpc, Git1, Taf1b, Pwwp3a, Dnajb5, Il10ra, Smpd5, Gnb1l,
Efcab7, Slc26a9, Focad, Dach1, Fbrsl1, Jup, Gpr146, Hcls1, Lgals9, Ubc, Krt86, Ogdh, Prdm9, Aak1, Dab2, Syce2, Myo1g, Bop1, Swap70, Rybp, Gpr55, Llgl1, Cpsf4, H2bc18, Hspa14,
Zscan29, Ndufa12, Dzip3, Rap2a, Cep95, Aamdc, Fdxacb1, Lrig1, Trim69, Ccs, Abhd15, Pam16, Senp6, Agpat2, Atad2b, Slco4c1, Mast1, Rnaseh2c, Alg5, Tsen54, Nt5e, Fam53a, Atp6v1e1, Mrpl45, Serf2,
Ceacam1, Lnpk, Cggbp1, Zfp942, Hsp90aa1, Csf2rb2, Adam15, Zfp85, Prr12, Stoml2, Brk1, Mitf, Fubp1, Cmc4, Myl4, Usp19, Arl8b, Tmem147, Ncbp1, Cox8a, Sbno1, Ttc8, Tmpo, Naa10, Dnttip1,
Ubr7, Gnl2, Letm1, Txn2, Mpc1, Cyb561a3, Mtg2, Rfc2, Phtf2, Ripor1, Uhrf2, Aifm1, Gabarapl1, Dhx36, Psma2, Tet3, Alg1, H2ac21, Bptf, Mical1, Trim56, Birc3, Mbd6, Spag9, Zfp971,
Nedd9, Sin3a, Agrp, Rab33b, Tas1r1, Orm1, Uck2, Rgs14, Pard6a, Dennd6b, Ptpn12, Ubfd1, Kdsr, Map3k9, Otub1, Pgk1, Rrp1, Miip, Ncoa1, Rpl34, Gm11175, Zdhhc9, Ece2, Irf2bpl, Etv6,
Cog8, Nagpa, Smyd5, Decr2, BC035044, Wdfy2, Get4, Pex19, Katnal1, Cox11, Nfkbil1, Prps2, Itsn2, Tmem253, Rtn4ip1, Plxnd1, Pdk1, Rngtt, Pfkfb4, Shprh, Golt1b, 1810024B03Rik, Edem1, Ccnl1, Cep152,
Cd37, Mrtfb, Cd80, Dnah1, Eif5, Med4, Vma12, Mki67, Ttc9c, Extl2, Trav13-5, Arl15, Poglut2, Lamb3, Tfb1m, Unc50, Rilpl2, Dazap1, Tsen34, U2af1l4, Atg4b, Aif1, Disp2, Lmf1, Naif1,
Tmem106b, Olfm1, Cul3, Coxfa4, Cntrob, Cers6, Cox20, Cntnap1, Coxfa4l3, Lilra6, Il4i1, Bcl2l12, Sirt4, Pcbd2, Ptk2b, Cytip, Zcrb1, Pif1, Bin3, Elac1, Rnf38, Ppfibp2, Lmtk2, Sos1, Naa50
